Organism: Homo sapiens
Source: Harmonizome dataset DisGeNET Gene-Disease Associations
Set type: disease
Association: gene-disease associations curated from genetic association studies
Measurement: genetic association by data aggregation from genome-wide association and other genetic association studies

Genes (14):
- AR (androgen receptor)
- CFC1 (cryptic, EGF-CFC family member 1)
- CREB1 (cAMP responsive element binding protein 1)
- CYP19A1 (cytochrome P450 family 19 subfamily A member 1)
- CYP2B6 (cytochrome P450 family 2 subfamily B member 6)
- EGF (epidermal growth factor)
- ESR1 (estrogen receptor 1)
- GH1 (growth hormone 1)
- IGF1 (insulin like growth factor 1)
- IL6 (interleukin 6)
- PELP1 (proline, glutamate and leucine rich protein 1)
- PPARG (peroxisome proliferator activated receptor gamma)
- SHBG (sex hormone binding globulin)
- TRPM7 (transient receptor potential cation channel subfamily M member 7)

Set: Aromatase Excess Syndrome
Link: https://www.disgenet.org/browser/0/1/0/C1970109
